Organism: Bos taurus
Source: Gene Ontology annotations
Aspect: biological process
Evidence codes: IBA biological aspect of ancestor; ISS sequence or structural similarity

Genes annotated directly (3):
- HMCN2 (hemicentin 2): involved in, IBA
- IKZF3 (IKAROS family zinc finger 3): involved in, ISS
- MZB1: involved in, ISS

Further genes annotated to more specific terms (24):
- BCL6 (BCL6 transcription repressor)
- BMI1 (BMI1 proto-oncogene, polycomb ring finger)
- CD320 (CD320 molecule)
- CD74 (CD74 molecule)
- CTLA4 (cytotoxic T-lymphocyte associated protein 4)
- EPHB2 (EPH receptor B2)
- FCRL3 (Fc receptor like 3)
- GPR183 (G protein-coupled receptor 183)
- IFNG (interferon gamma)
- IL10 (interleukin 10)
- IL4 (interleukin 4)
- IL7 (interleukin 7)
- IRS2 (insulin receptor substrate 2)
- MEF2C (myocyte enhancer factor 2C)
- NCKAP1L (NCK associated protein 1 like)
- PTPRC (protein tyrosine phosphatase receptor type C)
- RC3H1 (ring finger and CCCH-type domains 1)
- SASH3 (SAM and SH3 domain containing 3)
- TFRC (transferrin receptor)
- TLR9 (toll like receptor 9)
- TNFRSF13C (TNF receptor superfamily member 13C)
- TNFRSF21 (TNF receptor superfamily member 21)
- TYROBP (transmembrane immune signaling adaptor TYROBP)
- VAV3 (vav guanine nucleotide exchange factor 3)

GO term: regulation of B cell proliferation
Any process that modulates the frequency, rate or extent of B cell proliferation.
Identifier: GO:0030888
Synonyms: regulation of B lymphocyte proliferation; regulation of B-cell proliferation; regulation of B-lymphocyte proliferation
Parent terms: is a regulation of lymphocyte proliferation; is a regulation of B cell activation
Regulates: regulates B cell proliferation
Child terms with annotated genes: negative regulation of B cell proliferation (5); positive regulation of B cell proliferation (19)
